# ABACAVIR

Organism: Homo sapiens
Source: DGIdb

Targets (11):
- HLA-DRB1 (major histocompatibility complex, class II, DR beta 1): PharmGKB
- LTA (lymphotoxin alpha): PharmGKB
- ADK (adenosine kinase): PharmGKB
- HLA-B (major histocompatibility complex, class I, B): FDA, PharmGKB
- HLA-DQB1 (major histocompatibility complex, class II, DQ beta 1): PharmGKB
- ADH1A (alcohol dehydrogenase 1A (class I), alpha polypeptide): PharmGKB
- ABCC2 (ATP binding cassette subfamily C member 2): DTC
- ABCC1 (ATP binding cassette subfamily C member 1 (ABCC1 blood group)): DTC
- ABCC3 (ATP binding cassette subfamily C member 3): DTC
- LTB (lymphotoxin beta): PharmGKB
- LST1 (leukocyte specific transcript 1): PharmGKB
